Organism: Homo sapiens
Source: ChEA3 tissue library, fibroblast
Content: genes co-expressed with the factor in samples of this tissue

Co-expressed genes (300):
RAB11FIP5, MAPKAPK2, SKI, BCL9L, DVL3, PACS1, NCOR2, CEP170B, CIC, KIRREL1, WIZ, WDTC1, ARHGAP23, MPRIP, FURIN, PIP5K1C, ZMIZ1, TGFB1, RIPOR1, PLXNA1, TIMP2, PPP1R18, ULK1, TRIM8, MGRN1,
TNS1, SEC16A, GRINA, CDC42BPB, SLC9A1, ABCA2, MAP7D1, FBRS, FKBP10, PLXNB2, MINK1, LRP10, ZNF865, CHPF2, ATN1, TNRC18, CLPTM1, IQSEC1, ERF, PLEKHM2, RAI1, MLLT1, PPP1R9B, NFE2L1, PPP6R1,
MAP4, CHPF, RARA, PRKACA, PLXND1, SAMD4B, RAPGEF1, GNAI2, MARK4, INF2, TFE3, ZMIZ2, PPDPF, NDST1, AP2A2, DLGAP4, RIN3, AP2A1, MYO9B, SRC, ABL1, PCDHGC3, AKT1, MMP14, CTIF,
LTBP3, GPR107, RALGDS, TESK1, PTPN21, GNB1, PLBD2, SCAF1, ARHGDIA, SELENON, GBF1, ZBTB7B, ARHGEF2, LAMP1, DAB2IP, LRP1, ANKRD52, MGAT4B, ABR, RRBP1, GNA11, RAB5C, RASA3, ZFAND3, INPPL1,
CD81, RAB11FIP3, DMPK, DLG4, DNM2, SYDE1, MAN2B2, MAST2, GLIS2, NFIX, SCARF2, MRC2, SIRPA, CIZ1, PPARD, SORBS3, TLE5, CLIP2, SDF4, SCYL1, PPP1R12C, USP20, TMEM184B, MARVELD1, BCAR1,
UBXN6, POLR2A, SLC41A1, HSPG2, ZBTB47, CD248, ATRN, NUMBL, CLSTN1, MGAT1, NUCB1, TSC22D4, GPC1, CTDNEP1, TMEM127, YKT6, SEC61A1, LZTS2, SUPT6H, TTYH3, KLF16, SLC38A10, PEA15, CYB5R3, EMILIN1,
LASP1, RUSC2, GNB2, CRTC2, CDC42EP1, DNAJB2, TMEM259, CTDSP2, SYVN1, WASF2, ECE1, SSC5D, SRCAP, SNX33, ATP2A2, ZSWIM8, RGP1, UNC5B, PIEZO1, PLXNA3, CAMTA2, KLF13, ZNF777, TNK2, ZBTB4,
VASN, EVC, SH3BP5L, BGN, MMP2, CD276, HNRNPUL2-BSCL2, LAMB2, USF2, PKD1, EXOC7, NCS1, ZNF592, ATOSB, ELF4, MAN2B1, GSK3A, TLN1, ZER1, TBC1D9B, BCL2L2, POFUT2, CYTH3, CERCAM, EHD2,
PHC2, CTSZ, ZDHHC8, ZNF358, GYS1, GALNT2, NIBAN2, PBXIP1, TBC1D2B, TBKBP1, SLC38A12, ADD1, SUPT5H, CNOT12, COL1A1, DLST, MAFK, ADGRA2, PLEKHM1, DAPK3, UBE2Z, TNIP1, STIM1, PIK3R2, KDM2A,
RPTOR, MXRA8, EHBP1L1, TRAF7, P4HB, OSBPL5, MYO1C, ANAPC2, FSCN1, ZDHHC5, MAPK8IP3, NLGN2, PTK7, ZNF598, RXRB, REXO1, CSNK1D, GDI1, PI4KA, ABCD1, HOMER3, RAB5B, TOM1L2, AKT1S1, TEKTIP1,
TAOK2, COL5A1, LDB1, CUEDC1, ZYX, LMF2, SLC39A7, DVL1, NCKAP5L, GNA12, PRR12, RUSF1, MED15, PDGFRB, BACE1, KCTD11, ELK1, SLC12A4, PCDHGB7, ANXA6, ARHGAP35, BAG6, HDAC5, ZHX3, MAFG,
EVI5L, SZRD1, MFSD12, ACTN4, SH3GL1, ATXN7L3, CTDSP1, ZC3H7B, IFFO2, CD99L2, MICAL1, PTPRM, MTCL2, PLEC, FOXP4, TPCN1, SHC1, MYOF, ADCY6, PCNX3, EPN1, ZZEF1, EML3, ARHGEF17, BAHCC1

Transcription factor: MEF2D (myocyte enhancer factor 2D)
